Gene set: Anteverted nostril
Species: Homo sapiens
Database: Enrichr library DisGeNET
Set type: genes associated with a disease
Resource: https://www.disgenet.org

Genes (282):
ABCA4, ABCC8, ABCC9, ACSL4, ACTB, ADAMTSL2, ADGRG6, ADSL, AGA, AGBL5, AHI1, ALG13, ALX4, AMMECR1, ANKRD11, ANTXR1, APC2, ARHGEF18, ARID1A, ARL2BP, ARL6, ASXL3, ATIC, ATP6V0A2, ATRX,
BBS2, BEST1, BRAF, BUB1B, CA4, CAMTA1, CANT1, CC2D2A, CCDC8, CD96, CDHR1, CDKL5, CERKL, CERT1, CFAP418, CHN1, CLCF1, CLRN1, CNGA1, CNGB1, COL11A1, COL11A2, COL1A1, COL25A1, COL2A1,
CRB1, CRIPT, CRLF1, CRX, CSNK2A1, CUL7, DEAF1, DHCR24, DHCR7, DHDDS, DIS3L2, DNMT3B, DVL1, DVL3, ECEL1, EFTUD2, EHMT1, ERF, EXT1, EXT2, EYA1, EYS, FAM161A, FAM20C, FBN1,
FGD1, FGF3, FGFR1, FGFR2, FGFR3, FH, FIG4, FLI1, FLII, FRMD4A, FSCN2, FTO, FZD2, GBA1, GCK, GJA1, GLI3, GNPAT, GNPTAB, GNS, GPC3, GPC4, GPC6, GUCA1B, HDAC4,
HDAC8, HGSNAT, HIC1, HRAS, IDH3B, IDUA, IER3IP1, IFT122, IFT140, IFT172, IFT43, IFT52, IMPDH1, IMPG2, INPP5E, INPPL1, INS, IQSEC2, IRX5, KATNIP, KCNE5, KCNJ11, KCNJ8, KIAA0753, KIF11,
KIF1A, KIF22, KIZ, KLHL15, KLHL7, KMT2A, KRAS, LONP1, LRAT, LRPPRC, LTBP3, MAFB, MAK, MAP2K1, MAP2K2, MAP3K7, MARS2, MEF2C, MEGF8, MERTK, MID1, MYCN, MYMK, NEK2, NFIA,
NFIX, NIPBL, NOTCH2, NR2E3, NRL, NSD1, NXN, OBSL1, OCLN, OFD1, PAFAH1B1, PAK3, PAM16, PAX1, PCARE, PDE4D, PDE6A, PDE6B, PDE6G, PDHA1, PDX1, PEX1, PEX10, PEX11B, PEX12,
PEX13, PEX14, PEX16, PEX19, PEX2, PEX26, PEX3, PEX5, PEX6, PIEZO2, PIGA, PIGN, PIGY, PLK4, PLOD3, POMGNT1, POU1F1, PPM1D, PPP2R1A, PRCD, PRKAR1A, PROM1, PRPF3, PRPF31, PRPF4,
PRPF6, PRPF8, PRPH2, PTH1R, PYCR2, RAB18, RAB3GAP1, RAB3GAP2, RAD21, RAI1, RBM10, RBM8A, RBP3, RDH12, REEP6, RERE, RGR, RHO, RLBP1, RNF125, ROM1, ROR2, RP1, RP2, RP9,
RPE65, RPGR, RPGRIP1L, RPS6KA3, SAG, SC5D, SCAPER, SEC23A, SEMA4A, SETBP1, SETD2, SETD5, SHOC2, SIN3A, SKI, SKIC3, SLC17A5, SLC25A46, SLC26A2, SLC6A9, SLC7A14, SMARCA2, SMARCA4, SMARCB1, SMC1A,
SMC3, SMG9, SNRNP200, SNX14, SPATA7, SUMF1, TAPT1, TBC1D20, TBX6, TCF4, TMEM67, TMEM70, TOPORS, TRIP11, TTC8, TUB, TUBGCP4, TUBGCP6, TULP1, TWIST2, UNC80, USH2A, VAC14, WDR19, WDR35,
WNT5A, XYLT1, YWHAE, ZBTB24, ZNF408, ZNF513, ZNHIT3
